Gene set: 19843711-TableS1
Species: Homo sapiens
Database: Harmonizome dataset GeneSigDB Published Gene Signatures
Study: PMID:19843711
Link: http://genesigdb.org/genesigdb/signaturedetail.jsp?signatureId=19843711-TableS1
Set type: PubMedID
Association: gene-PubMedID associations by PubMedID of publication reporting gene signature
Measurement: association by data aggregation

Genes (1716):
AASDHPPT, ABAT, ABCA2, ABCA8, ABCB1, ABCC10, ABCC4, ABCF2, ABHD2, ABLIM1, ABR, ABTB2, ACADVL, ACAN, ACE, ACLY, ACO2, ACP6, ACSL1, ACSM2B, ACSM3, ACTA2, ACTB, ACTC1, ACTG1,
ACTN1, ACTR8, ACVR1B, ACVR2A, ACY1, ADAM10, ADAM12, ADAM17, ADAMTS3, ADARB1, ADCY7, ADD3, ADGRE5, ADGRG1, ADGRL2, ADIRF, ADORA2B, ADRB3, AFF1, AGER, AGFG1, AGL, AGPAT4, AGRN, AHCYL1,
AHI1, AHR, AIFM1, AIPL1, AK1, AK2, AK4P3, AKAP1, AKAP12, AKAP13, AKIRIN1, AKR1B1, AKR1C3, AKR7A2, ALDH18A1, ALDH1A1, ALDH6A1, ALDOA, ALPI, AMIGO2, AMOTL2, ANGPTL2, ANK1, ANKMY2, ANXA2,
ANXA3, ANXA4, ANXA5, AP1G2, AP1M2, AP2B1, AP2S1, APBA2, APEH, APLP1, APOE, APP, AQP1, AREL1, ARFGEF1, ARG2, ARHGAP29, ARHGAP8, ARHGDIA, ARHGEF12, ARHGEF40, ARL4C, ARMCX2, ARMCX6, ARPC1A,
ARPC1B, ARPC5, ARPP19, ARVCF, ASAP3, ASNS, ATF3, ATF4, ATF5, ATG4B, ATP13A3, ATP1A1, ATP1B1, ATP1B3, ATP2A2, ATP2B1, ATP2B4, ATP4B, ATP5F1A, ATP5F1B, ATP5F1C, ATP5F1D, ATP5IF1, ATP5MC1, ATP5MC3,
ATP5MJ, ATP5PB, ATP6V0E2, ATP6V1B2, ATP6V1F, ATP8B2, ATP9A, AUH, AUTS2, AVPI1, AXL, B3GALT2, B4GALT1, B4GALT4, B4GALT5, BABAM2, BACE1, BAG3, BAG5, BAMBI, BARD1, BASP1, BAZ1A, BCAS2, BCKDK,
BCL2, BCL2L1, BDH1, BDH2, BDKRB2, BDNF, BEAN1, BET1, BEX3, BEX4, BGN, BHMT, BICC1, BID, BIN1, BLTP2, BRINP1, BSG, BTG1, C11orf24, C1orf116, C1orf50, C1orf54, C1QBP, C1QTNF3,
C1R, C1S, C3, C4B, C6orf62, CA2, CAAP1, CACNB2, CADM1, CALD1, CALHM2, CALM1, CALU, CAMK2G, CAMK2N1, CAMSAP1, CAP1, CAP2, CAPG, CAPRIN1, CAPZB, CARD10, CARHSP1, CARS1, CASP6,
CAST, CAT, CAVIN3, CBLB, CCDC51, CCKAR, CCL2, CCN2, CCN3, CCNC, CCND1, CCND2, CCNG1, CCT3, CCT4, CCT7, CD248, CD24P4, CD2AP, CD302, CD36, CD40, CD44, CD47, CD74,
CD81, CD99, CDC14B, CDC25B, CDC42EP1, CDC42EP3, CDCP1, CDH11, CDH16, CDH6, CDHR1, CDK13, CDK19, CDK2AP1, CDK2AP2, CDKN1C, CDV3, CEBPG, CELSR2, CEMIP, CENPI, CENPU, CEP164, CERS2, CFB,
CFD, CFHR1, CFI, CFLAR, CHAC1, CHI3L1, CHIC2, CHMP2A, CHPF, CHPT1, CHRNA4, CHST3, CIB1, CISD1, CISH, CKAP2, CKAP4, CKB, CKS1B, CLCC1, CLCN3, CLDN3, CLDN4, CLEC11A, CLIC4,
CLIP1, CLN5, CLSTN2, CLTA, CLTB, CMKLR2, CNDP2, CNPY2, COL14A1, COL16A1, COL18A1, COL1A1, COL1A2, COL3A1, COL4A2, COL4A3, COL4A5, COL5A1, COL5A2, COL5A3, COL6A1, COL6A2, COL6A3, COL8A1, COL8A2,
COMMD4, COMP, COMT, COPA, COPG1, COPZ2, COQ9, CORO2B, COX4I1, COX5A, COX5B, COX6B1, COX7A1, COX7A2, COX7C, CPA4, CPD, CPM, CPT1A, CPZ, CRABP2, CRELD2, CRIP2, CRLF1, CRTAP,
CRTC3, CRYBB2P1, CRYL1, CRYZ, CSDE1, CSE1L, CSF2, CSNK2A1, CSPG4, CSRP1, CSTA, CSTF2, CTAGE8, CTDSP2, CTNND1, CTR9, CTSC, CTSH, CTSK, CTSS, CUEDC2, CX3CL1, CXADR, CXCL1, CXCL12,
CXCL2, CXCL8, CYB561, CYB5A, CYB5R3, CYBA, CYC1, CYFIP1, CYFIP2, CYLD, CYP1B1, CYREN, CYRIA, DAB2, DACT1, DALRD3, DAPK1, DAPK3, DAZAP2, DCBLD2, DCHS1, DCN, DCTD, DCTPP1, DDAH1,
DDAH2, DDIT3, DDR1, DDR2, DDX1, DDX18, DDX21, DDX27, DECR1, DENND2A, DENR, DEPTOR, DERA, DGLUCY, DHCR24, DHRS7, DHTKD1, DHX9, DIPK1A, DIXDC1, DKK1, DKK3, DLEU1, DLG1, DLST,
DNAAF4, DNAJB4, DNAJC12, DNAJC2, DNAJC9, DNASE1, DNASE2, DNM1, DNPH1, DOCK10, DOP1B, DPH2, DPP3, DPP4, DSE, DSG2, DSTN, DTL, DTWD1, DUSP10, DUSP3, DUSP5, DUSP7, DYRK1A, DYSF,
DZIP1, ECH1, ECHDC3, ECHS1, ECI2, ECM2, EFCAB13, EFCAB14, EFEMP1, EFEMP2, EFHD2, EFNA1, EGFR, EGLN1, EHBP1, EHBP1L1, EHD1, EHD4, EHHADH, EIF1, EIF2S2, EIF2S3, EIF3A, EIF3C, EIF3D,
EIF3K, EIF4A3, EIF4B, EIF4EBP2, EIF4G2, ELF1, ELF3, ELL2, ELN, ELOVL1, EMILIN1, EMP1, EMX2, ENC1, ENG, ENO1, ENPEP, ENPP1, ENPP2, ENTPD1, EPB41L3, EPCAM, EPHA2, EPHB2, EPRS1,
EPS8, EPS8L2, ERAP1, ERH, ERMP1, ESRRA, ESRRG, ETF1, EXTL2, EYA2, EZR, F11R, FABP5P11, FADD, FAH, FAM111A, FAM114A1, FAM13A, FAM13B, FAM149A, FAM162A, FAM89B, FANCF, FAP, FARP1,
FAS, FASTKD1, FBLN1, FBLN2, FBLN5, FBN1, FBXL7, FBXO7, FDX1, FERMT2, FEZ1, FGB, FGD6, FGF2, FGF5, FGF6, FGF7, FGFR3, FH, FHL1, FHOD3, FILIP1L, FKBP14, FKBP1A, FKBP1B,
FKBP4, FKBP5, FLII, FLNB, FLOT1, FLOT2, FMR1, FN1, FNBP1, FNBP1L, FNTA, FOLR1, FOSL1, FOXC1, FRMD4B, FRS2, FST, FSTL1, FTLP3, FTSJ1, FUCA1, FXN, FXR1, FXYD2, FXYD6,
FZD1, FZD5, FZD7, G3BP2, GABARAPL1, GABARAPL3, GABBR1, GADD45B, GALE, GALNT1, GALNT10, GALNT11, GALNT14, GALNT2, GALNT6, GALNT7, GAPVD1, GARS1, GAS1, GAS6, GATA6, GATD3, GCH1, GCNT3, GCSH,
GDI2, GGA1, GGCX, GGT1, GGTLC1, GJA1, GJB3, GLB1, GLDC, GLG1, GLIPR1, GLS, GLT8D1, GLUD1, GLUD2, GLUL, GLULP4, GMPPA, GNB1, GNG11, GNG5, GNG7, GNPDA1, GNPTAB, GOLGA8B,
GOLPH3, GPC1, GPER1, GPHN, GPN1, GPNMB, GPR107, GPR161, GPRC5A, GPRC5C, GPX1P1, GPX3, GRB14, GREM1, GREM2, GRIN1, GSDME, GSN, GSR, GSS, GSTK1, GSTM1, GSTP1, GTF2I, GTPBP2,
GUCY1A1, GUCY1B1, GUK1, GULP1, H2AZ1, H3-3A, H3-3B, H4C12, HADH, HADHA, HAPLN1, HARS2, HAS1, HAS2, HAVCR1, HAX1, HBEGF, HCLS1, HDAC1, HDAC11, HDAC9, HEG1, HERC2P9, HGS, HIGD2A,
HIP1, HIP1R, HK2, HMGA2, HMGCL, HNF1B, HNRNPA3P1, HNRNPC, HNRNPF, HNRNPH3, HOXA1, HOXB6, HOXD1, HOXD4, HPD, HPS1, HRAS, HRH1, HS1BP3, HS6ST1, HSD11B2, HSDL2, HSP90AA1, HSP90AB1, HSP90B1,
HSPA12A, HSPA13, HSPA1B, HSPB1, HSPB8, HSPG2, HTR2C, HTRA1, IARS1, ICA1, ICAM2, ICMT, ID2, ID4, IDE, IER3, IFI16, IFI27, IFITM1, IFITM2, IFITM3, IFT20, IFT46, IGF1R, IGF2,
IGF2BP3, IGF2R, IGFBP2, IGFBP3, IGFBP4, IGFBP6, IGSF3, IK, IL10RB, IL13RA1, IL1R1, IL1R2, IL32, IL6, IL6ST, ILK, IMPDH1, INA, INHBA, INS-IGF2, INSIG1, IP6K2, IPO5, IPO7, IQGAP1,
IRF6, IRX5, ISLR, ISOC1, ISYNA1, ITGA3, ITGA5, ITGA6, ITGA7, ITGA8, ITGB5, ITGB6, ITGBL1, ITM2B, ITPR1, ITSN1, ITSN2, JADE1, JAG1, JAK1, JAM3, JCAD, JPT1, JPT2, JUND,
KBTBD11, KCND3, KCNE4, KCNIP1, KCNJ15, KCNJ16, KCNK1, KCNK3, KCNMA1, KCNS1, KCTD12, KCTD14, KDELR2, KDELR3, KDM5A, KDM5B, KHK, KIF25-AS1, KIF3C, KL, KLC1, KLF2, KLF4, KLF9, KLHDC2,
KLHL21, KPNA1, KPNA2, KPNA3, KRT14, KRT16, KRT19, KRT34, KRT8, KRTAP1-1, KXD1, L1CAM, LAMA2, LAMA3, LAMA4, LAMA5, LAMB1, LAMB2, LAMB3, LAMC1, LAMC2, LAP3, LAPTM4B, LARP4B, LARP7,
LARS2, LASP1, LBP, LCMT1, LCN2, LCP1, LDHAL6B, LDHB, LEPR, LEPROT, LHFPL2, LHFPL6, LIF, LIMA1, LIMS2, LIPG, LITAF, LMNA, LMOD1, LOX, LPAR1, LPAR6, LPCAT1, LRBA, LRP1,
LRPPRC, LRRC40, LRRC8D, LRRFIP1, LSP1, LTB, LTBP1, LTBP2, LTBP3, LUC7L3, LY6E, LY96, LYPLA1, LYPLA2, M6PR, MACF1, MACROH2A1, MAD1L1, MAD2L1BP, MAFB, MAGED4, MAL, MALT1, MAN2A1, MAOA,
MAP1A, MAP1B, MAP2K3, MAP3K9, MAP4, MAP4K4, MAPK1IP1L, MAPT, MARCHF5, MARCHF7, MARCKS, MARS1, MAST2, MAST4, MATN2, MAX, MAZ, MBNL1, MBP, MCAT, MCCC2, MCFD2, MCM3AP, MDFIC, MDH1,
MED28, MEIS2, MELK, MEOX2, MEST, METRN, METTL13, METTL3, MFAP2, MFAP4, MFAP5, MFN2, MGAT1, MGAT4B, MGAT5, MGMT, MGST2, MIA2, MICAL2, MICB, MID1, MINPP1, MIPEP, MIR1825, MITF,
MLF1, MLPH, MLYCD, MMD, MMP19, MMP2, MMP7, MNX1, MOAP1, MORC4, MOXD1, MPC1, MPC2, MPRIP, MR1, MRC2, MRGBP, MRPL16, MRPL3, MRPL33, MRPL35, MRPL4, MRPL40, MRPL49, MRPS12,
MRPS14, MRPS16, MRPS27, MRPS28, MRPS7, MSRB1, MT1E, MT1F, MT1G, MT1H, MT1P3, MT1X, MT2A, MTAP, MTARC2, MTCL1, MTDH, MTF2, MTHFD2, MTSS1, MUC5AC, MXRA5, MXRA8, MYCBP2, MYH10,
MYH7, MYL9, MYO1B, MYO1D, MYO6, MYO9A, MYRF, MZT2A, NAA60, NAGA, NAMPTP1, NAP1L1, NAT8, NAV3, NBN, NBPF3, NCAPG, NCBP2, NCOA2, NCOA4, NDEL1, NDN, NDRG4, NDST1, NDUFA10,
NDUFA2, NDUFA3, NDUFA6, NDUFA8, NDUFAB1, NDUFAF3, NDUFB4, NDUFB5, NDUFS2, NDUFS3, NDUFS7, NDUFV2, NEBL, NECAP2, NEDD4L, NEFL, NEK11, NEK7, NEU1, NFASC, NFAT5, NFATC4, NFIX, NFKB1, NFKBIA,
NFYB, NHERF1, NHP2, NIBAN1, NID1, NID2, NIPSNAP1, NIT1, NKIRAS2, NLRP1, NNMT, NNT, NOL7, NONO, NOTCH2, NOTCH3, NOVA2, NPAS1, NPAS2, NPC1, NPEPPS, NPR1, NPR3, NQO1, NR1D1,
NR1H4, NR2F2, NR3C1, NRAS, NRCAM, NREP, NRIP1, NRIP3, NSF, NT5E, NTM, NTRK2, NTSR2, NUAK1, NUAK2, NUCB2, NUCKS1, NUDT3, NUDT4, NUDT9, NUP107, NUPR1, OAZ3, OCEL1, OGDHL,
OGT, OLA1, OLFML2B, OLFML3, OPN3, OS9, OSBPL7, OSM, OSMR, OTUB2, OXSM, P3H2, P3H4, PACSIN2, PAICS, PALLD, PAN2, PAPPA2, PAPSS1, PARD3, PARP12, PARP4P2, PARVA, PAX2, PAX8,
PCBD1, PCCB, PCDHGC5, PCK2, PCMTD2, PCOLCE, PCSK5, PDAP1, PDCD2, PDE10A, PDE1C, PDE4B, PDE4DIP, PDE8A, PDGFB, PDGFRA, PDGFRB, PDHA1, PDHX, PDLIM4, PDLIM5, PDZK1, PDZK1IP1, PEA15, PENK,
PER2, PEX11B, PEX19, PEX6, PFDN1, PFKFB3, PGBD5, PGLS, PGM1, PGM3, PGRMC1, PHACTR1, PHACTR2, PHB2, PHF14, PHF3, PHGDH, PHLDA1, PHTF2, PI4K2A, PICALM, PIEZO1, PIEZO2, PIGB, PIK3CB,
PISD, PKD1, PKD1P1, PKIA, PKM, PLA2G5, PLAAT3, PLAAT4, PLAU, PLCB1, PLCB4, PLEC, PLEK, PLEK2, PLEKHA5, PLEKHH3, PLEKHO1, PLK2, PLK4, PLOD1, PLOD3, PLPBP, PLPP1, PLPP3, PLS1,
PLS3, PLSCR1, PLTP, PLXNA1, PLXND1, PMAIP1, PML, PMP22, PMS2P9, PODXL, POGK, POLR2E, POP5, POSTN, PPA2, PPARD, PPAT, PPFIA1, PPIB, PPIC, PPIF, PPIP5K1, PPM1B, PPM1H, PPME1,
PPP1CA, PPP1CB, PPP1R12A, PPP1R15A, PPP1R1A, PPP1R3C, PPP1R9A, PPP2CB, PPP2R1B, PPP2R3A, PPP2R5C, PPP3CB, PPP6C, PRDM14, PRDX2, PRDX6, PREB, PRKCI, PRKCQ, PRKCSH, PRKCZ, PRKD1, PRKD2, PRMT1, PRMT2,
PRMT5, PROCR, PROM1, PRPF6, PRR16, PRRC2B, PRRC2C, PRRX1, PRRX2, PRSS23, PRSS8, PRUNE1, PSAP, PSAT1, PSD3, PSIP1, PSMA2, PSMB10, PSMB2, PSMB3, PSMB4, PSMB7, PSMB8, PSMC1, PSMC2,
PSMD1, PSMD4, PSME1, PSME2, PTGDS, PTGER2, PTGES, PTK2, PTPN1, PTPN11, PTPN12, PTPN2, PTPN3, PTPN6, PTPRD, PTPRF, PTPRG, PTPRM, PTTG1IP, PTX3, PURA, PVR, PXDC1, PXDN, PYCR1,
QARS, QPRT, QSOX1, RAB11A, RAB23, RAB29, RAB31, RAB38, RAB3GAP1, RAB5IF, RAB6B, RABEPK, RABGAP1, RABGAP1L, RACK1, RAD1, RAD17, RAD21, RAD51AP1, RAF1, RALB, RALGDS, RALGPS1, RANBP9, RAP1GAP,
RAP2C, RASGRP1, RASL11B, RASSF4, RBBP6, RBBP8, RBCK1, RBFOX2, RBKS, RBL1, RBM10, RBM12, RBM47, RBM5, RBPMS, RCAN1, RCN1, RCN2, RCN3, RECK, RECQL, REPS2, RETREG1, RETSAT, RFTN1,
RFXANK, RGPD2, RGS20, RGS4, RHOC, RHOD, RHOF, RHOQ, RIN3, RIPK2, RIPK4, RNASE4, RNASET2, RNF128, RNF187, RNF5P1, RNH1, RNLS, ROCK2, RPL14, RPL27A, RPN1, RPS14, RPS16, RPS6KA1,
RPS6KA2, RPS9, RRAD, RRAGD, RRAS2, RRBP1, RREB1, RRM1, RTL8C, RTRAF, RUFY3, RUNX1, RYR3, S100PBP, S1PR5, SAA1, SAR1A, SARS1, SART3, SASH1, SASH3, SAT1, SATB2, SCG5, SCNN1A,
SCYL3, SDAD1, SDC1, SDC2, SDC3, SDC4, SDHA, SDHC, SDR39U1, SEC13, SEC23B, SEC24D, SEC31A, SEC63, SECISBP2L, SEH1L, SEL1L, SEL1L3, SELENOP, SELENOW, SEPTIN11, SERPINA1, SERPINA5, SERPINB2, SERPINB7,
SERPINE2, SERPINH1, SFN, SFRP4, SGCB, SGCD, SGPL1, SGPP1, SH3BGRL3, SH3BP4, SHISAL1, SHMT2, SHROOM2, SHTN1, SIDT2, SIKE1, SIM2, SINHCAF, SIPA1L1, SIRPA, SIRT7, SIX1, SKAP2, SLC12A7, SLC12A8,
SLC13A3, SLC16A7, SLC1A4, SLC1A5, SLC22A5, SLC23A3, SLC25A22, SLC25A46, SLC25A5, SLC25A6, SLC2A10, SLC2A3, SLC2A8, SLC2A9, SLC35D2, SLC35F2, SLC35H1, SLC37A4, SLC38A2, SLC39A8, SLC3A1, SLC41A3, SLC4A4, SLC67A2, SLC6A6,
SLC6A8, SLC7A1, SLC7A11, SLC7A6, SLC7A7, SLC8A1, SLCO4A1, SLIT2, SLIT3, SMAD3, SMAD6, SMAD9, SMC3, SMC4, SMPD1, SMPDL3A, SNAI2, SNED1, SNORA20, SNORA64, SNORA67, SNORD35A, SOCS5, SOD2, SORD,
SORT1, SOS1, SOWAHC, SOX4, SOX9, SPARC, SPINT2, SPOP, SPP1, SPR, SPSB1, SPTAN1, SPTBN1, SPTLC2, SQOR, SQSTM1, SRD5A1, SRGN, SRI, SRM, SRP19, SRP72, SRPK1, SRPX, SRSF2,
SRSF3, SSBP2, SSH1, SSR1, ST13, ST3GAL5, ST6GAL1, STAG1, STAMBP, STIP1, STK10, STK24, STK3, STK32B, STK38L, STOM, STS, STT3A, STX3, STXBP2, SUCLG1, SUCLG2, SULF1, SUMO3, SUPT4H1,
SUSD4, SVIL, SYNE1, SYNE2, SYNGR2, SZRD1, TACSTD2, TAGLN, TAGLN3, TANC2, TANK, TAP1, TAPBP, TARBP1, TARS1, TBC1D19, TBC1D9, TBL1X, TCEA1, TCF3, TCF7L2, TCIM, TCIRG1, TEAD3, TENM4,
TENT5A, TERF2IP, TES, TEX261, TF, TFB1M, TFPI, TFPI2, TGFB2, TGFBRAP1, TGOLN2, THBS2, THSD1, THSD4, THY1, TIAM1, TIMP1, TIMP3, TIPARP, TJP1, TJP2, TKT, TLE1, TLE4, TLR2,
TM4SF1, TMBIM6, TMCO6, TMED3, TMED5, TMEM109, TMEM123, TMEM132A, TMEM14B, TMEM204, TMEM243, TMEM43, TMEM47, TMEM50A, TMEM51, TMEM87A, TMF1, TMSB15B, TMSB4X, TMX4, TNC, TNFAIP1, TNFAIP2, TNFRSF10B, TNFRSF11B,
TNFRSF1A, TNFRSF21, TNFSF10, TNFSF13, TNIK, TNIP1, TNPO1, TOB1, TOM1L1, TOMM7, TOR1AIP1, TOR1B, TP53BP2, TP53I11, TP53TG1, TPBG, TPD52, TPGS2, TPK1, TPM1, TPM2, TPR, TRAF5, TRAM1, TRAM2,
TRAPPC3, TRAPPC8, TRHDE, TRIB1, TRIM14, TRIM16L, TRIM36, TRIM38, TRIOBP, TRMU, TRPM1, TRPV2, TSC1, TSC22D3, TSEN34, TSLIG2, TSPAN1, TSPAN12, TSPAN13, TSPAN6, TSPO, TSR3, TTC1, TTC19, TTC3,
TTC31, TTLL1, TUBA1A, TUSC3, TWIST1, TXLNA, U2AF1, UAP1, UBAP1, UBAP2, UBB, UBE2D2, UBE2H, UBE2I, UBE2L6, UBE2Z, UBR7, UBXN4, UCHL1, UGCG, UGDH, UGT1A1, UGT1A9, UGT2B28, UGT8,
UNC5B, UPK3BL1, UQCR10, UQCRFS1, UQCRH, UROD, USP1, USP10, USP11, USP2, USP22, USP25, USP33, UTP14C, VAMP8, VAT1, VCAN, VDAC1, VDAC2, VDR, VEGFC, VGLL3, VIM, VPS45, VWA5A,
WARS1, WASF3, WBP4, WDR41, WDR7, WDR77, WHR1B, WNT5B, WNT7A, WNT7B, WSB1, WSCD1, WWC1, WWTR1, XAF1, XPC, XPNPEP1, XYLT1, YBX1, YBX3, YWHAZ, ZBED2, ZBTB20, ZCCHC24, ZFP36L1,
ZFP36L2, ZFPM2, ZMIZ2, ZMYND8, ZNF185, ZNF195, ZNF24, ZNF264, ZNF281, ZNF423, ZNF668, ZNF91, ZNHIT6, ZSCAN18, ZWILCH, ZYX
